Disease: Galloway-Mowat syndrome 6
Species: Homo sapiens
Database: GenCC gene-disease validity submissions
Identifier: MONDO:0032691

Genes (1):
- WDR4 (WDR4 tRNA N7-guanosine methyltransferase non-catalytic subunit): limited (autosomal recessive, G2P) PMID:30079490; strong (autosomal recessive, PanelApp Australia) PMID:26416026 PMID:28617965
